# myofibroblast - Small Intestine

Organism: Homo sapiens
Source: Enrichr library HuBMAP ASCTplusB augmented 2022
Set type: marker genes of a cell type
Resource: https://hubmapconsortium.github.io/ccf-asct-reporter/

Genes (102):
A2M ACTG2 ADCYAP1R1 AKAP12 ANGPTL2 ANTXR1 AOC3 ARHGEF17 C14orf132 C1S CAVIN1 CAVIN2 CCN2 CHRM2 CLMP CNN1 COL12A1 COL1A2 COL3A1 COL4A1 COL4A2 COL5A1 COL6A1 COL6A2 COL6A3
CPXM2 CRISPLD2 CRYAB CRYL1 CSPG4 CXCL12 DAAM2 DCN DERA DES DPT EHD2 FBLN2 FBXL7 FIBIN FLNC FOXF1 FOXF2 FSTL1 FXYD6 GAS7 HAND1 HAND2 HOXC5 HSPB7
HSPB8 HTRA3 IGFBP5 IRAG1 ISLR JPH2 KANK2 KCNJ8 LAMA4 LMOD1 LOXL2 MAP1B MN1 MORN5 MRGPRF MSRB3 MYH11 MYLK MYOCD NES NID1 NKX2-3 NXN PCDHB12 PCK2
PDGFRA PDZRN3 PEPD PRIMA1 PRKG1 RARRES2 RGS5 SCARA3 SDC2 SERPING1 SLIT2 SMPX SMYD1 SOD3 SORBS1 SPARC SPARCL1 SPEG SULF1 SYDE1 SYNPO2 TENT5B TGFB1I1 TNS1 TP53I3
TPM2 VCAN
